# beta-endorphin receptor activity

Organism: Bos taurus
Source: Gene Ontology annotations
Aspect: molecular function
Evidence codes: IBA biological aspect of ancestor; IEA electronic annotation

Combining with beta-endorphin, and transmitting the signal across the membrane by activating an associated G-protein. Beta-endorphin is a peptide, 31 amino acids long, resulting from processing of the precursor proopiomelanocortin (POMC).

Genes annotated directly (1):
- OPRM1 (opioid receptor mu 1): enables, IEA; IBA

Identifier: GO:0004979
Parent terms: is a melanocortin receptor activity; is a G protein-coupled opioid receptor activity; is a neuropeptide receptor activity
